GO term: amphisome
Species: Drosophila melanogaster
Database: Gene Ontology annotations
Description: Intermediate organelles formed during macroautophagy through the fusion between autophagosomes and endosomes.
Identifier: GO:0044753
Parent terms: is a autophagosome
Aspect: cellular component
Evidence codes: IBA biological aspect of ancestor; IDA direct assay

Genes annotated directly (2):
- Atg8a (Autophagy-related 8a): located in, IDA PMID:22863314
- ref(2)P (refractory to sigma P): is active in, IBA
